Cytotoxic double-positive T cell, Liver, Hepatocellular Carcinoma
Homo sapiens, CellMarker 2.0

Papers: Understanding initiation and progression of hepatocellular carcinoma through single cell sequencing. Biochimica et biophysica acta. Reviews on cancer 2022 (PMID 35304295)
Tissue: Liver
Condition: Hepatocellular Carcinoma

Marker genes (6):
- TNF (tumor necrosis factor): review (PMID 35304295)
- KLRG1 (killer cell lectin like receptor G1): review (PMID 35304295)
- GZMH (granzyme H): review (PMID 35304295)
- GNLY (granulysin): review (PMID 35304295)
- GZMB (granzyme B): review (PMID 35304295)
- FGFBP2 (fibroblast growth factor binding protein 2): review (PMID 35304295)
